Organism: Drosophila melanogaster
Source: Gene Ontology annotations
Aspect: biological process
Evidence codes: IMP mutant phenotype

Genes annotated directly (1):
- ed (echinoid): involved in, IMP PMID:21795280

GO term: regulation of actin cytoskeleton organization by cell-cell adhesion
Any cell-cell adhesion process that modulates the formation, arrangement of constituent parts, or disassembly of cytoskeletal structures comprising actin filaments and their associated proteins.
Identifier: GO:0090138
Synonyms: regulation of actin cytoskeleton organisation by cell-cell adhesion
Parent terms: is a regulation of actin cytoskeleton organization; is a cell-cell adhesion
